# Breast (part 3 of 4)

Organism: Homo sapiens
Source: Enrichr library Jensen TISSUES
Set type: genes or proteins expressed in a tissue or cell type
Resource: http://tissues.jensenlab.org/

Genes, continued:
MIR9-1HG, MIS12, MIS18A, MIS18BP1, MISO1, MITD1, MIX23, MKI67, MKKS, MKLN1, MKNK2, MKRN1, MKRN2, MKRN3, MKS1, MKX, MLC1, MLF1, MLF2, MLH1, MLIP, MLLT1, MLLT10, MLLT11, MLLT3,
MLLT6, MLPH, MLST8, MLX, MLXIP, MLYCD, MMAA, MMAB, MMACHC, MMADHC, MME, MMEL1, MMP11, MMP14, MMP15, MMP16, MMP21, MMP24, MMP25, MMP26, MMP3, MMP8, MMP9, MMRN1, MMRN2,
MMS19, MMUT, MN1, MNAT1, MND1, MNMIP1, MNS1, MOB1A, MOB1B, MOB2, MOB3A, MOB3B, MOB3C, MOB4, MOCOS, MOCS1, MOCS2, MOCS3, MOGAT1, MOGAT2, MOGAT3, MOGS, MOK, MON1B, MON2,
MORC2, MORC3, MORF4L1, MORF4L2, MORN1, MORN3, MORN4, MORN5, MOS, MOSPD1, MOSPD2, MOSPD3, MPC1, MPC2, MPDU1, MPDZ, MPEG1, MPG, MPHOSPH10, MPHOSPH6, MPHOSPH8, MPHOSPH9, MPI, MPL, MPND,
MPP3, MPP7, MPPE1, MPRIP, MPST, MPV17L, MPZL1, MPZL2, MPZL3, MRAP, MRAP2, MRAS, MRC2, MRE11, MRFAP1L1, MRGPRD, MRGPRF, MRI1, MRM1, MRM3, MRNIP, MROH1, MROH2A, MROH9, MRPL1,
MRPL10, MRPL11, MRPL13, MRPL14, MRPL15, MRPL16, MRPL17, MRPL18, MRPL19, MRPL2, MRPL20, MRPL21, MRPL22, MRPL23, MRPL24, MRPL27, MRPL28, MRPL3, MRPL32, MRPL35, MRPL36, MRPL37, MRPL38, MRPL39, MRPL4,
MRPL40, MRPL41, MRPL42, MRPL44, MRPL45, MRPL47, MRPL48, MRPL49, MRPL50, MRPL51, MRPL52, MRPL53, MRPL54, MRPL55, MRPL57, MRPL58, MRPL9, MRPS10, MRPS11, MRPS12, MRPS14, MRPS15, MRPS16, MRPS18A, MRPS18C,
MRPS2, MRPS22, MRPS23, MRPS25, MRPS26, MRPS28, MRPS30, MRPS31, MRPS33, MRPS34, MRPS35, MRPS5, MRPS6, MRPS7, MRPS9, MRRF, MRS2, MRTFA, MRTFB, MRTO4, MS4A10, MS4A13, MS4A4E, MS4A6A, MS4A7,
MS4A8, MSANTD2, MSH2, MSH4, MSH6, MSI1, MSI2, MSL1, MSL2, MSL3, MSMP, MSN, MSR1, MSRA, MSRB1, MSRB2, MSRB3, MSS51, MST1, MST1R, MSTN, MSTO1, MSX1, MSX2, MT-ATP8,
MT-CO1, MT-CO2, MT-CO3, MT-CYB, MT-ND1, MT-ND3, MT1A, MT1H, MTA1, MTA2, MTA3, MTARC1, MTARC2, MTBP, MTCH1, MTCH2, MTCL2, MTDH, MTERF1, MTERF2, MTERF4, MTF1, MTFMT, MTFR1, MTFR1L,
MTFR2, MTG1, MTG2, MTHFD1, MTHFD1L, MTHFS, MTHFSD, MTIF2, MTIF3, MTM1, MTMR1, MTMR10, MTMR11, MTMR12, MTMR2, MTMR3, MTMR6, MTMR8, MTNAP1, MTO1, MTPAP, MTPN, MTR, MTRES1, MTREX,
MTRF1, MTRF1L, MTRFR, MTRR, MTTP, MTURN, MTUS2, MTX1, MTX2, MTX3, MUC1, MUC2, MUCL1, MUL1, MUM1, MUS81, MUTYH, MVB12A, MVB12B, MVD, MVK, MVP, MX1, MXD1, MXI1,
MXRA8, MYB, MYBBP1A, MYBL2, MYBPC2, MYBPC3, MYC, MYCBP, MYCBP2, MYCBPAP, MYD88, MYDGF, MYEF2, MYEOV, MYF5, MYG1, MYH10, MYH11, MYH13, MYH15, MYH3, MYH6, MYH7, MYH9, MYL1,
MYL11, MYL12A, MYL12B, MYL2, MYL3, MYL4, MYL5, MYL6, MYL6B, MYL7, MYL9, MYLK, MYLK3, MYNN, MYO10, MYO15A, MYO18A, MYO19, MYO1A, MYO1B, MYO1C, MYO1E, MYO1H, MYO3B, MYO5A,
MYO5B, MYO5C, MYO6, MYO7A, MYO9A, MYO9B, MYOC, MYOCD, MYOD1, MYOF, MYOG, MYOM2, MYOM3, MYOT, MYOZ1, MYRF, MYSM1, MYT1, MZF1, MZT2A, MZT2B, N4BP1, N4BP2, N4BP2L1, N4BP2L2,
N4BP3, NAA10, NAA15, NAA16, NAA20, NAA25, NAA35, NAA38, NAA40, NAA60, NAA80, NAAA, NAALAD2, NAALADL1, NAALADL2, NAB1, NAB2, NABP2, NACC1, NACC2, NADK, NADK2, NAE1, NAF1, NAGA,
NAGK, NAGLU, NAGPA, NAIP, NALCN, NALF2, NAMPT, NAMPTP1, NANOS1, NANOS3, NANP, NANS, NAP1L1, NAP1L2, NAP1L3, NAP1L4, NAP1L5, NAP1L6P, NAPA, NAPB, NAPEPLD, NAPG, NAPRT, NARS1, NARS2,
NASP, NAT1, NAT10, NAT16, NAT2, NAT8, NAV1, NAV2, NAV3, NAXD, NAXE, NBAS, NBEA, NBEAL1, NBEAL2, NBL1, NBN, NBPF11, NBPF12, NBPF14, NBPF15, NBPF20, NBPF3, NBPF4, NBPF6,
NBR1, NCALD, NCAM1, NCAM2, NCAPD2, NCAPD3, NCAPG, NCAPG2, NCAPH, NCBP1, NCBP2, NCBP2L, NCBP3, NCEH1, NCF2, NCF4, NCK1, NCK2, NCKAP1, NCKAP1L, NCKAP5, NCKAP5L, NCKIPSD, NCLN, NCOA1,
NCOA3, NCOA4, NCOA5, NCOA6, NCOA7, NCOR1, NCOR2, NCR3LG1, NCS1, NCSTN, NDE1, NDEL1, NDFIP1, NDNF, NDOR1, NDP, NDRG1, NDRG2, NDRG3, NDRG4, NDST1, NDST2, NDUFA1, NDUFA12, NDUFA13,
NDUFA2, NDUFA3, NDUFA5, NDUFA6, NDUFA7, NDUFA8, NDUFA9, NDUFAF1, NDUFAF2, NDUFAF3, NDUFAF4, NDUFAF5, NDUFAF6, NDUFAF7, NDUFB1, NDUFB11, NDUFB2, NDUFB3, NDUFB4, NDUFB5, NDUFB6, NDUFB7, NDUFB8, NDUFB9, NDUFC2,
NDUFS3, NDUFS5, NDUFS6, NDUFV2, NDUFV3, NEBL, NECAP1, NECAP2, NECTIN1, NECTIN2, NECTIN3, NECTIN4, NEDD1, NEDD4, NEDD4L, NEDD8, NEDD9, NEGR1, NEIL1, NEK1, NEK11, NEK3, NEK4, NEK5, NEK7,
NEK8, NELFA, NELFB, NELL1, NELL2, NEMF, NEMP1, NENF, NEO1, NES, NETO2, NEU3, NEU4, NEURL1B, NEURL2, NEURL4, NEUROD1, NEUROG2, NEUROG3, NEXMIF, NEXN, NF1, NF2, NFAM1, NFASC,
NFATC1, NFATC2, NFATC3, NFATC4, NFE2, NFE2L1, NFE2L2, NFE2L3, NFIA, NFIB, NFIC, NFIL3, NFKB1, NFKB2, NFKBIA, NFKBIB, NFKBID, NFKBIE, NFRKB, NFS1, NFU1, NFYA, NFYB, NFYC, NGB,
NGDN, NGEF, NGFR, NGLY1, NGRN, NHEJ1, NHERF1, NHERF2, NHERF4, NHLH1, NHLRC2, NHLRC3, NHP2, NHS, NHSL1, NHSL2, NHSL3, NIBAN1, NIBAN2, NICN1, NID2, NIF3L1, NIM1K, NINL, NIP7,
NIPA1, NIPAL3, NIPBL, NIPSNAP1, NIPSNAP2, NIPSNAP3A, NIPSNAP3B, NISCH, NIT1, NIT2, NKAIN1, NKAIN2, NKAP, NKAPD1, NKD1, NKD2, NKPD1, NKTR, NKX2-2, NKX2-8, NKX3-1, NKX3-2, NKX6-3, NLE1, NLGN3,
NLGN4X, NLGN4Y, NLN, NLRC4, NLRP1, NLRP10, NLRP12, NLRP13, NLRP14, NLRP3, NLRP4, NLRP5, NLRP7, NLRP9, NLRX1, NMB, NME1, NME6, NME7, NME8, NME9, NMI, NMNAT1, NMNAT2, NMRAL1,
NMRK1, NMS, NMT1, NMT2, NMU, NMUR1, NNT, NOA1, NOAZFP, NOB1, NOBOX, NOC2L, NOD2, NODAL, NOG, NOL10, NOL11, NOL3, NOL4, NOL4L, NOL6, NOL7, NOL8, NOLC1, NOM1,
NOMO1, NOMO2, NOMO3, NONO, NOP10, NOP14, NOP16, NOP2, NOP53, NOP58, NOPCHAP1, NOS2, NOSIP, NOTCH1, NOTCH2NLA, NOTCH3, NOTO, NOTUM, NOVA1, NOX1, NOX4, NPAP1, NPAS2, NPAS3, NPAS4,
NPB, NPC1, NPC2, NPDC1, NPEPL1, NPEPPS, NPFFR1, NPFFR2, NPHP1, NPHS1, NPIPA1, NPIPA3, NPIPB7, NPLOC4, NPM1, NPM3, NPPA, NPPC, NPR1, NPR2, NPR3, NPRL2, NPRL3, NPS, NPSR1,
NPTN, NPTX2, NPTXR, NPVF, NPY, NPY1R, NPY2R, NPY4R, NPY5R, NQO1, NQO2, NR1D2, NR1H3, NR1H4, NR1I3, NR2C2, NR2C2AP, NR2F1, NR3C1, NR3C2, NR4A2, NR4A3, NR5A2, NRARP, NRAS,
NRBF2, NRBP1, NRBP2, NRCAM, NRDE2, NREP, NRF1, NRG2, NRG4, NRIP1, NRIP3, NRK, NRN1L, NRP1, NRP2, NRROS, NRSN1, NRSN2, NRXN3, NSA2, NSD2, NSD3, NSDHL, NSF, NSFL1C,
NSG1, NSL1, NSMAF, NSMCE1, NSMCE4A, NSMF, NSRP1, NSUN2, NSUN4, NSUN5, NSUN6, NSUN7, NT5C, NT5C1A, NT5C3A, NT5C3B, NT5DC2, NT5DC4, NT5E, NT5M, NTAN1, NTAQ1, NTF3, NTF4, NTHL1,
NTMT1, NTMT2, NTPCR, NTRK1, NTRK2, NTRK3, NUAK1, NUB1, NUBP1, NUBP2, NUCB1, NUCB2, NUCLEOLIN, NUDC, NUDCD1, NUDCD2, NUDCD3, NUDT1, NUDT12, NUDT13, NUDT14, NUDT15, NUDT16, NUDT16L1, NUDT17,
NUDT18, NUDT19, NUDT2, NUDT21, NUDT22, NUDT4, NUDT6, NUDT7, NUDT8, NUDT9, NUFIP1, NUFIP2, NUMA1, NUMB, NUMBL, NUP107, NUP133, NUP153, NUP155, NUP188, NUP210, NUP35, NUP42, NUP43, NUP50,
NUP58, NUP62, NUP62CL, NUP85, NUP88, NUS1, NUSAP1, NUTF2, NVL, NWD1, NWD2, NXF1, NXF3, NXF5, NXNL1, NXNL2, NXPE2, NXPE4, NXT2, NYAP1, NYAP2, NYNRIN, OAF, OARD1, OAS1,
OAS2, OAS3, OAT, OAZ1, OAZ3, OBI1, OBP2A, OBSCN, OBSCN-AS1, OBSL1, OCA2, OCEL1, OCIAD1, OCIAD2, OCLN, OCRL, OCSTAMP, ODAD1, ODC1, ODF2L, ODR4, OFCC1, OFD1, OGA, OGDH,
OGFOD1, OGFOD2, OGFOD3, OGFR, OGFRL1, OGG1, OGT, OIP5, OIT3, OLA1, OLFML2A, OLFML3, OLIG3, OLR1, OMA1, OOSP1, OPA1, OPA3, OPCML, OPHN1, OPN3, OPTC, OPTN, OR10AD1, OR10D3,
OR10J3, OR10Q1, OR10R2, OR10S1, OR13D1, OR1B1, OR1Q1, OR1S1, OR1S2, OR2B11, OR2D3, OR2K2, OR2M4, OR2T11, OR2V1, OR2V2, OR2W3, OR4C15, OR4C3, OR4K1, OR4K15, OR4M1, OR4M2, OR4X2, OR51E1,
OR51G1, OR51J1, OR51Q1, OR51T1, OR52E2, OR5A2, OR5J2, OR5L1, OR5L2, OR5T1, OR5T2, OR5T3, OR5V1, OR6B1, OR6B2, OR6B3, OR6K3, OR6N2, OR6P1, OR7A5, OR7C2, OR8D1, OR8K1, OR8S1, OR8U3,
OR9K2, ORAI1, ORAI2, ORAI3, ORC1, ORC2, ORC3, ORC4, ORC5, ORM1, ORMDL1, OS9, OSBP, OSBP2, OSBPL11, OSBPL1A, OSBPL2, OSBPL3, OSBPL5, OSBPL7, OSBPL8, OSBPL9, OSER1, OSGEPL1, OSGIN1,
OSGIN2, OSM, OSMR, OSR2, OSTF1, OSTM1, OSTN, OTOF, OTOL1, OTOP1, OTOP2, OTOP3, OTOR, OTP, OTUB1, OTUB2, OTUD1, OTUD3, OTUD4, OTUD5, OTUD6A, OTUD6B, OTUD7A, OTUD7B, OTULIN,
OTX2, OVCH1, OXCT1, OXCT2, OXER1, OXNAD1, OXR1, OXSM, OXSR1, OXTR, P2RX1, P2RX2, P2RX3, P2RX5, P2RX6, P2RX7, P2RY1, P2RY10, P2RY11, P2RY12, P2RY14, P2RY2, P2RY6, P3H1, P3H2,
P3H4, P4HA1, P4HA2, P4HA3, P4HB, P4HTM, PA2G4, PAAF1, PABIR1, PABIR2, PABIR3, PABPC1, PABPC3, PABPC4, PABPC5, PABPN1, PABPN1L, PACC1, PACS1, PACS2, PACSIN1, PACSIN3, PADI2, PADI3, PAEP,
PAF1, PAFAH1B1, PAFAH1B2, PAFAH1B3, PAFAH2, PAG1, PAGE3, PAGR1, PAICS, PAIP2, PAK1, PAK1IP1, PAK2, PAK4, PALB2, PALD1, PALM, PALM2AKAP2, PALM3, PALMD, PALS1, PALS2, PAN3, PANK2, PANK4,
PAOX, PAPLN, PAPOLA, PAPOLB, PAPOLG, PAPSS1, PAQR7, PAQR9, PARD3, PARD3B, PARD6A, PARD6B, PARD6G, PARK7, PARL, PARM1, PARN, PARP1, PARP10, PARP11, PARP12, PARP14, PARP16, PARP4, PARP6,
PARP8, PARPBP, PARS2, PARVA, PARVG, PASK, PATL1, PATZ1, PAWR, PAX2, PAX3, PAX4, PAX5, PAXBP1, PAXIP1, PAXX, PBDC1, PBK, PBLD, PBRM1, PBX1, PBX3, PBXIP1, PC, PCARE,
PCBD1, PCBD2, PCBP1, PCBP2, PCBP3, PCCA, PCCB, PCDH1, PCDH10, PCDH11X, PCDH11Y, PCDH12, PCDH17, PCDH18, PCDH7, PCDH8, PCDH9, PCDHAC2, PCDHB1, PCDHB10, PCDHB11, PCDHB12, PCDHB14, PCDHB15, PCDHB16,
PCDHB4, PCDHB5, PCDHB6, PCDHB7, PCDHB8, PCDHGC4, PCED1A, PCED1B, PCF11, PCGF1, PCGF3, PCGF5, PCIF1, PCK1, PCK2, PCLO, PCM1, PCMT1, PCMTD1, PCMTD2, PCNA, PCNP, PCNT, PCNX2, PCNX3,
PCNX4, PCOLCE, PCOLCE2, PCP4, PCSK1, PCSK2, PCSK4, PCSK5, PCSK6, PCTP, PCYOX1, PCYOX1L, PCYT1A, PCYT1B, PCYT2, PDAP1, PDC, PDCD10, PDCD11, PDCD1LG2, PDCD2, PDCD4, PDCD5, PDCD6, PDCD6IP,
PDCL, PDCL2, PDCL3, PDE11A, PDE12, PDE1A, PDE1C, PDE2A, PDE3B, PDE4A, PDE4B, PDE4D, PDE4DIP, PDE5A, PDE6A, PDE6D, PDE7A, PDE7B, PDE8A, PDE8B, PDE9A, PDGFA, PDGFB, PDGFC, PDGFD,
PDGFRA, PDGFRB, PDHA1, PDHA2, PDHB, PDHX, PDIA3, PDIA4, PDIA5, PDIA6, PDK1, PDK2, PDK3, PDK4, PDLIM1, PDLIM3, PDLIM4, PDLIM5, PDP1, PDP2, PDPK1, PDPN, PDPR, PDRG1, PDS5A,
PDS5B, PDSS1, PDSS2, PDXDC1, PDXK, PDXP, PDZD11, PDZD2, PDZD4, PDZD8, PDZD9, PDZK1, PDZK1IP1, PDZRN3, PDZRN4, PEAK1, PEAK3, PEAR1, PEBP1, PECR, PEG3, PELI1, PELI2, PELI3, PELO,
PELP1, PEMT, PENK, PER3, PERM1, PES1, PEX1, PEX11A, PEX11B, PEX13, PEX14, PEX16, PEX19, PEX2, PEX26, PEX3, PEX39, PEX5, PEX6, PFAS, PFDN1, PFDN2, PFDN4, PFDN5, PFKFB2,
PFKFB3, PFKL, PFKM, PFKP, PFN1, PFN2, PFN3, PFN4, PGAP2, PGAP3, PGAP4, PGAP6, PGBD1, PGBD2, PGBD3, PGC, PGCKA1, PGD, PGF, PGGHG, PGGT1B, PGK1, PGK2, PGLS, PGLYRP2,
PGLYRP4, PGM1, PGM2, PGM5, PGP, PGPEP1, PGPEP1L, PGR, PGRMC1, PGRMC2, PGS1, PHACTR1, PHACTR2, PHACTR3, PHACTR4, PHAF1, PHB1, PHB2, PHC1, PHC2, PHC3, PHEX, PHF10, PHF11, PHF12,
PHF14, PHF19, PHF2, PHF20, PHF20L1, PHF21A, PHF23, PHF24, PHF3, PHF5A, PHF6, PHF7, PHF8, PHGDH, PHIP, PHKA1, PHKA2, PHKB, PHLDA1, PHLDA2, PHLDA3, PHLDB1, PHLDB3, PHLPP1, PHLPP2,
PHOSPHO2, PHPT1, PHTF2, PHYH, PHYKPL, PI15, PI16, PI3, PI4K2B, PI4KA, PI4KB, PIAS1, PIAS4, PICALM, PICK1, PIDD1, PIERCE1, PIF1, PIGA, PIGB, PIGC, PIGG, PIGH, PIGK, PIGL,
PIGN, PIGQ, PIGR, PIGU, PIH1D1, PIH1D2, PIK3AP1, PIK3C2A, PIK3C2B, PIK3C3, PIK3CA, PIK3CB, PIK3CD, PIK3CD-AS1, PIK3IP1, PIK3R1, PIK3R3, PIK3R4, PIKFYVE, PILRB, PIM1, PIMREG, PIN1, PIN4, PINK1,
PIP, PIP4K2C, PIP4P1, PIP4P2, PIP5K1A, PIP5K1B, PIP5K1C, PIPOX, PIR, PISD, PITPNC1, PITPNM2, PITPNM3, PITRM1, PITX1, PITX3, PIWIL1, PIWIL3, PIWIL4, PJA1, PJA2, PKD1L1, PKD1L1-AS1, PKD2, PKD2L1,
PKD2L2, PKDCC, PKHD1, PKHD1L1, PKIA, PKIB, PKIG, PKM, PKMYT1, PKN1, PKN2, PKN3, PKNOX1, PKNOX2, PKP1, PKP2, PKP3, PKP4, PLA1A, PLA2G10, PLA2G12A, PLA2G12B, PLA2G15, PLA2G1B, PLA2G3,
PLA2G4A, PLA2G4C, PLA2G4F, PLA2G5, PLA2G6, PLA2R1, PLAA, PLAAT1, PLAAT2, PLAAT3, PLAAT5, PLAC8, PLAC9, PLAGL2, PLAT, PLAU, PLB1, PLBD2, PLCB1, PLCB2, PLCD1, PLCD3, PLCD4, PLCE1, PLCG1,
PLCG2, PLCH1, PLCH2, PLCL1, PLCL2, PLCXD1, PLCXD2, PLD1, PLD2, PLD3, PLD4, PLD5, PLD6, PLEC, PLEK2, PLEKHA1, PLEKHA2, PLEKHA3, PLEKHA4, PLEKHA5, PLEKHA7, PLEKHD1, PLEKHF1, PLEKHF2, PLEKHG1,
PLEKHG2, PLEKHG4, PLEKHG4B, PLEKHG5, PLEKHG7, PLEKHH1, PLEKHH3, PLEKHJ1, PLEKHM2, PLEKHM3, PLEKHN1, PLEKHO2, PLEKHS1, PLET1, PLG, PLGRKT, PLIN1, PLIN3, PLIN4, PLK1, PLK2, PLK3, PLK4, PLK5, PLLP,
PLOD1, PLOD2, PLP1, PLP2, PLPBP, PLPP2, PLPP3, PLPP4, PLPP6, PLPPR2, PLPPR3, PLPPR4, PLPPR5, PLRG1, PLSCR1, PLSCR4, PLSCR5, PLTP, PLXDC1, PLXNA1, PLXNA2, PLXNB1, PLXNB2, PLXND1, PM20D2,
PMCH, PMFBP1, PML, PMM1, PMM2, PMPCA, PMPCB, PMS1, PMS2, PMVK, PNCK, PNISR, PNKP, PNLIPRP3, PNMA6A, PNMA8A, PNMA8B, PNN, PNP, PNPLA3, PNPLA4, PNPLA5, PNPLA6, PNPLA7, PNPLA8,
PNPO, PNPT1, PNRC1, PNRC2, POC1A, POC1B, POC5, PODN, PODNL1, PODXL, PODXL2, POF1B, POFUT1, POFUT3, POFUT4, POGK, POGLUT2, POGLUT3, POGZ, POLA1, POLA2, POLB, POLD1, POLD2, POLD3,
POLDIP3, POLE2, POLE3, POLG, POLH, POLQ, POLR1A, POLR1B, POLR1C, POLR1D, POLR1E, POLR1F, POLR1G, POLR2A, POLR2B, POLR2C, POLR2D, POLR2F, POLR2G, POLR2H, POLR2I, POLR3A, POLR3B, POLR3C, POLR3E,
POLR3F, POLR3GL, POLR3H, POLR3K, POLRMT, POM121, POM121C, POM121L12, POM121L7P, POMGNT1, POMK, POMP, POMT2, POMZP3, PON1, PON2, PON3, POP4, POP5, POP7, POPDC1, POR, PORCN, POSTN, POTEE,
POTEF, POTEI, POTEJ, POU2AF2, POU2F1, POU3F4, POU4F3, POU6F1, POU6F2, PP13004, PP2D1, PPA1, PPA2, PPARD, PPARG, PPAT, PPBP, PPCDC, PPCS, PPDPF, PPEF1, PPEF2, PPFIA1, PPFIA2, PPFIA3,
PPFIA4, PPFIBP1, PPFIBP2, PPHLN1, PPIA, PPIAL4G, PPIB, PPIC, PPID, PPIE, PPIG, PPIH, PPIL2, PPIL3, PPIL4, PPIL6, PPIP5K1, PPIP5K2, PPL, PPM1A, PPM1B, PPM1D, PPM1E, PPM1F, PPM1G,
PPM1H, PPM1J, PPM1K, PPM1L, PPM1M, PPM1N, PPME1, PPOX, PPP1CA, PPP1CB, PPP1CC, PPP1R12C, PPP1R13B, PPP1R13L, PPP1R14A, PPP1R14B, PPP1R14D, PPP1R15A, PPP1R16A, PPP1R1B, PPP1R2, PPP1R21, PPP1R26, PPP1R27, PPP1R35,
PPP1R37, PPP1R3B, PPP1R3D, PPP1R3F, PPP1R42, PPP1R7, PPP1R8, PPP1R9A, PPP2CA, PPP2CB, PPP2R1A, PPP2R1B, PPP2R2A, PPP2R2B, PPP2R2C, PPP2R2D, PPP2R3A, PPP2R3C, PPP2R5B, PPP2R5C, PPP2R5D, PPP2R5E, PPP3CA, PPP3CB, PPP3CC,
PPP3R2, PPP4C, PPP4R1, PPP4R1L, PPP4R2, PPP4R3A, PPP4R3B, PPP5C, PPP6C, PPP6R1, PPP6R3, PPRC1, PPT1, PPTC7, PPWD1, PQBP1, PRAF2, PRAG1, PRAM1, PRAME, PRAMEF12, PRAMEF7, PRAMEF8, PRC1, PRCC,
PRCP, PRDM10, PRDM11, PRDM14, PRDM15, PRDM2, PRDM4, PRDM5, PRDM6, PRDM8, PRDX1, PRDX2, PRDX3, PRDX4, PRDX5, PRDX6, PREB, PRELID1, PRELID2, PRELID3B, PRELP, PREP, PREPL, PREX1, PRG4,
PRICKLE3, PRICKLE4, PRIM1, PRIMA1, PRIMPOL, PRKAA1, PRKAA2, PRKAB1, PRKAB2, PRKACA, PRKACB, PRKACG, PRKAG2, PRKAR1A, PRKAR1B, PRKAR2A, PRKAR2B, PRKCA, PRKCB, PRKCD, PRKCE, PRKCG, PRKCH, PRKCI, PRKCSH,
PRKCZ, PRKD1, PRKD2, PRKD3, PRKG1, PRKG2, PRKN, PRKRA, PRKRIP1, PRKX, PRLHR, PRM3, PRMT1, PRMT2, PRMT2IP, PRMT3, PRMT5, PRMT6, PRMT7, PRMT8, PRNT, PROC, PROCA1, PRODH, PROKR1,
PROKR2, PROM1, PROM2, PRORP, PROS1, PROSER1, PROSER2, PROSER3, PROX2, PROZ, PRP4K, PRPF18, PRPF19, PRPF31, PRPF38A, PRPF38B, PRPF39, PRPF4, PRPF40A, PRPF40B, PRPF6, PRPF8, PRPH, PRPS1, PRPSAP2,
PRR11, PRR12, PRR15, PRR15L, PRR16, PRR22, PRR25, PRR30, PRR33, PRR7, PRRC1, PRRC2A, PRRC2B, PRRC2C, PRRG2, PRRG3, PRRG4, PRRT3, PRRT4, PRRX1, PRRX2, PRSS16, PRSS23, PRSS27, PRSS36,
PRSS37, PRSS45P, PRSS48, PRSS50, PRSS53, PRSS54, PRSS55, PRSS57, PRSS8, PRTG, PRTN3, PRUNE1, PRUNE2, PRX, PRXL2B, PRXL2C, PSAP, PSAPL1, PSEN1, PSENEN, PSIP1, PSKH1, PSKH2, PSMA1, PSMA2,
PSMA3, PSMA4, PSMA5, PSMA6, PSMA8, PSMB1, PSMB10, PSMB2, PSMB3, PSMB4, PSMB5, PSMB6, PSMB7, PSMC1, PSMC2, PSMC3, PSMC4, PSMC5, PSMC6, PSMD1, PSMD10, PSMD12, PSMD13, PSMD14, PSMD2,
PSMD3, PSMD4, PSMD6, PSMD7, PSMD8, PSMD9, PSME1, PSME3, PSME3IP1, PSME4, PSMF1, PSMG1, PSMG2, PSMG3, PSPC1, PSPH, PSPN, PSTK, PSTPIP2, PTAFR, PTAR1, PTBP1, PTCD3, PTCH1, PTCH2,
PTCHD1, PTCHD3, PTCHD4, PTDSS2, PTEN, PTER, PTF1A, PTGDS, PTGER3, PTGER4, PTGES, PTGES2, PTGES3, PTGES3L-AARSD1, PTGFRN, PTGIS, PTGR1, PTGR2, PTGR3, PTGS1, PTGS2, PTH1R, PTHLH, PTK2, PTK2B,
PTK6, PTK7, PTMA, PTMS, PTP4A1, PTP4A2, PTPA, PTPDC1, PTPMT1, PTPN1, PTPN11, PTPN12, PTPN14, PTPN18, PTPN2, PTPN20, PTPN21, PTPN22, PTPN23, PTPN3, PTPN4, PTPN6, PTPN7, PTPN9, PTPRA,
PTPRB, PTPRD, PTPRE, PTPRF, PTPRJ, PTPRK, PTPRM, PTPRN2, PTPRQ, PTPRR, PTPRT, PTPRU, PTRH1, PTRH2, PTRHD1, PTTG1, PTTG1IP, PUF60, PUM1, PUM2, PUM3, PURB, PURG, PUS1, PUS10,
PUS3, PUS7, PUS7L, PUSL1, PVR, PVRIG, PWP2, PWWP2A, PWWP3B, PXDC1, PXDN, PXDNL, PXK, PXMP4, PXN, PXT1, PXYLP1, PYCARD, PYCR1, PYGB, PYGL, PYGM, PYGO1, PYGO2, PYHIN1,
PYM1, PYROXD1, PYROXD2, PYURF, PZP, Q5VXX5, Q5VZ43, Q5XPU7, Q6ZP70, Q6ZRL6, Q6ZUH9, Q86VG7, Q8NAS8, Q8NAX6, Q9H3C3, Q9P184, Q9P1D0, Q9P1G6, Q9P1L5, QARS, QPCT, QRFP, QRICH1, QRICH2, QRSL1,
QSER1, QSOX1, QSOX2, QTGAL, QTRT1, QTRT2, R3HCC1, R3HCC1L, R3HDM2, R3HDM4, RAB10, RAB11A, RAB11FIP1, RAB11FIP2, RAB11FIP3, RAB11FIP5, RAB12, RAB13, RAB14, RAB15, RAB17, RAB18, RAB19, RAB1A, RAB1B,
RAB21, RAB22A, RAB23, RAB25, RAB27B, RAB28, RAB29, RAB2A, RAB30, RAB31, RAB32, RAB33B, RAB34, RAB35, RAB39A, RAB39B, RAB3D, RAB3GAP1, RAB3GAP2, RAB3IP, RAB41, RAB4A, RAB5A, RAB5B, RAB5C,
RAB6A, RAB6B, RAB6C, RAB7A, RAB9A, RAB9B, RABAC1, RABEP1, RABEP2, RABEPK, RABGAP1L, RABGGTA, RABGGTB, RABIF, RABL2A, RABL3, RABL6, RAC1, RAC2, RAC3, RACK1, RAD1, RAD17, RAD18, RAD21,
RAD23A, RAD23B, RAD50, RAD51, RAD51AP2, RAD51B, RAD54B, RAD54L, RAD9A, RAD9B, RADX, RAE1, RAET1E, RAF1, RAG2, RAI14, RALA, RALB, RALBP1, RALGAPA1, RALGAPA2, RALGAPB, RALGDS, RALGPS2, RALY,
RAMAC, RANBP1, RANBP17, RANBP2, RANBP3, RANBP3L, RANBP6, RANBP9, RANGAP1, RANGRF, RAP1A, RAP1GAP, RAP1GAP2, RAP1GDS1, RAP2A, RAPGEF1, RAPGEF3, RAPGEF4, RAPGEF5, RAPGEFL1, RAPH1, RAPSN, RARB, RARG, RARRES1,
RARS1, RARS2, RASA2, RASA3, RASAL1, RASAL2, RASD1, RASD2, RASEF, RASGEF1A, RASGEF1B, RASGEF1C, RASGRF1, RASGRF2, RASGRP4, RASL11A, RASSF1, RASSF3, RASSF4, RASSF5, RASSF6, RASSF8, RASSF9, RAVER1, RAVER2,
RB1, RB1CC1, RBBP4, RBBP5, RBBP6, RBBP7, RBBP8, RBBP8NL, RBBP9, RBCK1, RBFA, RBFOX1, RBFOX2, RBL1, RBL2, RBM10, RBM12, RBM15, RBM15B, RBM17, RBM18, RBM19, RBM20, RBM22, RBM23,
RBM25, RBM26, RBM27, RBM28, RBM3, RBM33, RBM34, RBM38, RBM39, RBM41, RBM42, RBM43, RBM45, RBM46, RBM48, RBM4B, RBM5, RBM6, RBM7, RBM8A, RBMS1, RBMS2, RBMS3, RBMX2, RBMXL1,
RBMXL2, RBP1, RBP4, RBP5, RBP7, RBPMS, RBSN, RC3H1, RC3H2, RCAN1, RCBTB2, RCC1, RCC1L, RCCD1, RCN1, RCN3, RCOR1, RCOR2, RCOR3, RDH13, RDH14, RDM1, RDX, REC114, REC8,
RECK, RECQL, REDIC1, REEP2, REEP4, REEP5, REEP6, REL, RELA, RELB, RELCH, RELL1, REM1, RENBP, REP15, REPIN1, REPS1, REPS2, RER1, RERE, RERG, RERGL, RESF1, RESP18, REST,
RET, RETREG2, RETREG3, REV1, REV3L, REX1BD, REXO1, REXO1L11P, REXO2, RFC1, RFC2, RFC3, RFC4, RFC5, RFESD, RFFL, RFK, RFLNB, RFNG, RFPL4A, RFTN2, RFX1, RFX3, RFX5, RFX7,
RFXANK, RGCC, RGL1, RGL3, RGL4, RGMA, RGP1, RGPD1, RGPD3, RGPD4, RGPD6, RGPD8, RGS10, RGS11, RGS13, RGS14, RGS16, RGS17, RGS18, RGS19, RGS22, RGS3, RGS4, RGS5, RGS6,
RGS7, RGS7BP, RGS9BP, RHBDD2, RHBDD3, RHBDF2, RHBDL1, RHBDL2, RHEB, RHEBL1, RHEX, RHNO1, RHOA, RHOBTB1, RHOBTB3, RHOC, RHOD, RHOF, RHOH, RHOJ, RHOT1, RHOT2, RHOU, RHOV, RHOXF1,
RHPN1, RHPN2, RIBC2, RIC1, RIC3, RIC8A, RIC8B, RICTOR, RIF1, RIGI, RILP, RILPL1, RILPL2, RIMBP2, RIMKLA, RIMOC1, RIMS1, RIMS2, RIMS4, RIN1, RIN2, RIN3, RINL, RINT1, RIOK1,
RIOK2, RIOK3, RIOX2, RIPK1, RIPK2, RIPK3, RIPK4, RIPOR3, RIPPLY3, RIT1, RITA1, RLIM, RLN3, RMDN1, RMDN2, RMDN3, RMI1, RMI2, RMND1, RMND5A, RMND5B, RNASE7, RNASE9, RNASEH2B, RNASEK,
RNASEK-C17orf49, RNASEL, RNF10, RNF103, RNF11, RNF111, RNF112, RNF113A, RNF113B, RNF114, RNF115, RNF121, RNF122, RNF125, RNF128, RNF13, RNF130, RNF133, RNF135, RNF138, RNF139, RNF14, RNF141, RNF144A, RNF145,
RNF146, RNF148, RNF149, RNF150, RNF157, RNF167, RNF17, RNF170, RNF175, RNF180, RNF181, RNF187, RNF19A, RNF19B, RNF2, RNF20, RNF207, RNF212, RNF213, RNF214, RNF215, RNF216, RNF217, RNF220, RNF222,
RNF24, RNF25, RNF26, RNF31, RNF32, RNF32-DT, RNF38, RNF40, RNF43, RNF44, RNF5, RNF6, RNF7, RNF8, RNFT1, RNGTT, RNH1, RNMT, RNPEP, RNPEPL1, RNPS1, RO60, ROBO1, ROBO2, ROBO3,
ROCK1, ROCK2, ROGDI, ROMO1, ROPN1, ROPN1B, ROR2, RORA, RORB, RP1-241P17, RP9, RPA1, RPA2, RPA3, RPAIN, RPAP1, RPAP2, RPAP3, RPE, RPF1, RPF2, RPGR, RPGRIP1, RPGRIP1L, RPH3AL,
RPIA, RPL10, RPL10A, RPL10L, RPL11, RPL12, RPL13, RPL13A, RPL14, RPL15, RPL17-C18orf32, RPL18, RPL18A, RPL19, RPL21, RPL23, RPL23A, RPL24, RPL26, RPL26L1, RPL27, RPL27A, RPL28, RPL3, RPL30,
RPL32, RPL34, RPL35, RPL36, RPL38, RPL39, RPL39L, RPL4, RPL41, RPL5, RPL7, RPL8, RPL9, RPLP0, RPLP1, RPLP2, RPN1, RPN2, RPP14, RPP25, RPP30, RPP38-DT, RPP40, RPRD1A, RPRML,
RPS10, RPS11, RPS12, RPS14, RPS15, RPS15A, RPS16, RPS17, RPS19BP1, RPS20, RPS21, RPS23, RPS24, RPS25, RPS26, RPS27A, RPS28, RPS29, RPS3, RPS3A, RPS4X, RPS4Y1, RPS4Y2, RPS5, RPS6,
RPS6KA1, RPS6KA2, RPS6KA3, RPS6KA4, RPS6KA5, RPS6KA6, RPS6KB1, RPS6KB2, RPS6KC1, RPS6KL1, RPS7, RPS9, RPSA, RPTN, RPTOR, RPUSD1, RPUSD2, RPUSD4, RRAD, RRAGA, RRAGB, RRAGC, RRAS, RRAS2, RREB1,
RRH, RRM2B, RRN3, RRP15, RRP1B, RRP36, RRP8, RRP9, RRS1, RSAD1, RSAD2, RSBN1, RSBN1L, RSF1, RSKR, RSL1D1, RSL24D1, RSPH10B2, RSPH14, RSPH3, RSPH4A, RSPO1, RSPO2, RSPO3, RSPRY1,
RSRC1, RSRC2, RSU1, RTCA, RTCB, RTF1, RTF2, RTKN, RTKN2, RTL10, RTL3, RTL4, RTL5, RTL6, RTL8A, RTL8B, RTL8C, RTN1, RTN2, RTN3, RTN4, RTN4IP1, RTN4R, RTN4RL1, RTN4RL2,
RTP2, RTP3, RTP4, RTP5, RTRAF, RTTN, RUBCNL, RUFY1, RUFY2, RUFY3, RUFY4, RUNDC1, RUNDC3A, RUNDC3B, RUNX1, RUNX3, RUSC1, RUSC2, RUSF1, RUVBL1, RUVBL2, RWDD1, RWDD2A, RWDD2B, RWDD3,
RWDD4, RXFP1, RXFP3, RXRA, RXRB, RXRG, RYK, RYR2, RYR3, S100A1, S100A10, S100A11, S100A13, S100A4, S100A6, S100B, S100P, S100PBP, S100Z, S1PR1, S1PR3, SAA4, SAAL1, SAC3D1, SACK1B,
SACK1C, SACK1G, SACK1H, SACM1L, SACS, SAE1, SAFB, SAFB2, SAGE1, SALL1, SAMD10, SAMD11, SAMD12, SAMD13, SAMD14, SAMD15, SAMD3, SAMD4A, SAMD4B, SAMD5, SAMD7, SAMD9, SAMD9L, SAMHD1, SAMM50,
SAMSN1, SANBR, SAP18, SAP30BP, SAP30L, SAPCD2, SAR1A, SAR1B, SARAF, SARDH, SARNP, SARS1, SARS2, SART1, SART3, SASH1, SASS6, SAT1, SATB2, SAV1, SAXO1, SAXO2, SAXO4, SAXO5, SAXO6,
SAYSD1, SBDS, SBF2, SBK2, SBNO1, SBNO2, SBSPON, SCAF1, SCAF11, SCAF4, SCAF8, SCAI, SCAMP2, SCAMP4, SCAND1, SCAND3, SCAP, SCAPER, SCARA3, SCARA5, SCARB2, SCARF1, SCARF2, SCD, SCD5,
SCEL, SCFD1, SCFD2, SCGB1A1, SCGB1D2, SCGB1D4, SCGB2A1, SCGB2A2, SCGB2B2, SCIMP, SCIN, SCLT1, SCLY, SCMH1, SCN11A, SCN1A, SCN2B, SCN3A, SCN3B, SCN4B, SCN7A, SCN9A, SCNN1A, SCNN1B, SCNN1D,
SCO1, SCO2, SCP2, SCP2D1, SCP2D1-AS1, SCPEP1, SCRG1, SCRIB, SCRN2, SCRN3, SCRT1, SCTR, SCUBE1, SCUBE2, SCUBE3, SCX, SCYL2, SCYL3, SDC2, SDC3, SDC4, SDCBP, SDCCAG8, SDE2, SDF2,
SDHA, SDHAF2, SDHAF3, SDHAF4, SDHB, SDHD, SDK1, SDR16C5, SDR39U1, SDR9C7, SDS, SDSL, SEBOX, SEC13, SEC14L1, SEC14L5, SEC16A, SEC16B, SEC23B, SEC23IP, SEC24A, SEC24B, SEC24C, SEC24D, SEC31A,
SEC31B, SEC61A1, SEC61B, SEC62, SEC63, SECISBP2L, SECTM1, SEH1L, SEL1L, SEL1L3, SELENBP1, SELENOF, SELENOH, SELENOK, SELENOM, SELENON, SELENOT, SELP, SEM1, SEMA3A, SEMA3C, SEMA3E, SEMA3F, SEMA4B, SEMA4D,
SEMA4G, SEMA6A, SEMA6B, SEMA7A, SEMG2, SENP1, SENP2, SENP3, SENP6, SENP7, SENP8, SEPHS1, SEPTIN10, SEPTIN11, SEPTIN12, SEPTIN14, SEPTIN2, SEPTIN4, SEPTIN6, SEPTIN7, SEPTIN8, SEPTIN9, SERAC1, SERBP1, SERGEF,
SERINC1, SERINC2, SERINC4, SERINC5, SERP1, SERP2, SERPINA1, SERPINA10, SERPINA3, SERPINA4, SERPINA6, SERPINA7, SERPINB12, SERPINB3, SERPINB4, SERPINB5, SERPINB6, SERPINB8, SERPINC1, SERPIND1, SERPINE1, SERPINF1, SERPINF2, SERPING1, SERPINH1
